GO term: positive regulation of stress fiber assembly
Species: Drosophila melanogaster
Database: Gene Ontology annotations
Description: Any process that activates or increases the frequency, rate or extent of the assembly of a stress fiber, a bundle of microfilaments and other proteins found in fibroblasts.
Identifier: GO:0051496
Synonyms: up-regulation of stress fiber formation
Parent terms: is a positive regulation of actin filament bundle assembly; is a regulation of stress fiber assembly
Regulates: positively regulates stress fiber assembly
Aspect: biological process
Evidence codes: IBA biological aspect of ancestor; IDA direct assay; IEA electronic annotation; IGI genetic interaction; IMP mutant phenotype

Genes annotated directly (6):
- Abi (Abelson interacting protein): involved in, IMP PMID:26903538
- RhoGEF4 (Rho guanine nucleotide exchange factor 4): involved in, IDA PMID:17011730
- Fhos (Formin homology 2 domain containing): involved in, IGI with Rok PMID:24553290; IMP PMID:24553290; IBA
- CG10376 (uncharacterized protein): involved in, IBA
- Rok (Rho kinase): involved in, IGI with Fhos PMID:24553290
- CG43658 (uncharacterized protein): involved in, IBA; IEA
